microRNA set: Crebrf
Species: Mus musculus
Database: miEAA, NPInter mature

microRNAs (4):
- mmu-miR-181d-5p
- mmu-miR-181a-5p
- mmu-miR-181c-5p
- mmu-miR-181b-5p
